# mutation frequency: abnormal

Organism: Saccharomyces cerevisiae S288C
Source: Saccharomyces Genome Database phenotype annotations

The frequency with which mutations occur.

Genes whose perturbation gives this phenotype (6):
- TAF1 (histone acetyltransferase): null, heterozygous diploid, large-scale survey, SNV rates are elevated relative to wt with a significance level of P < 0.01 PMID:41051315
- NTG1 (bifunctional N-glycosylase/AP lyase NTG1): null, classical genetics, iso-cytochrome c reversion assay, increase in the rate of A:T to C:G transversions and decrease in the rate of G:C to A:T transitions PMID:9545197
- RAD1 (ssDNA endodeoxyribonuclease RAD1): reduction of function, classical genetics PMID:366379
- RHO3 (Rho family GTPase RHO3): null, heterozygous diploid, large-scale survey, SNV rates are elevated relative to wt with a significance level of P < 0.01 PMID:41051315
- HNT3 (DNA 5'-adenosine monophosphate hydrolase): null, homozygous diploid, large-scale survey, chromosomal gain/loss rates are elevated relative to wt with a significance level of P < 0.001; SNV  PMID:41051315
- CDC6 (AAA family ATPase CDC6): null, heterozygous diploid, large-scale survey, SNV rates are elevated relative to wt with a significance level of P < 0.01 PMID:41051315
